Organism: Drosophila melanogaster
Source: GTRD 18.06
Method: at least one ChIP-seq meta-cluster of the factor in the promoter, -1000 to +100 bp from the transcription start site

Bound genes (395):
28SrRNA-Psi:CR40741, 28SrRNA-Psi:CR45853, 28SrRNA-Psi:CR45860, Abcd1, Abd-B, Acer, Act5C, Actbeta, alpha-Est4aPsi, alpha-Man-IIa, anne, AnxB9, Arf4, Asator, asRNA:CR43467, asRNA:CR43833, asRNA:CR44053, asRNA:CR45126, asRNA:CR45535, asRNA:CR45829, Atac3, atlas, BBS8, Bcat, bcd,
ben, bi, Cals, Ccz1, Cdc42, ced-6, CG10413, CG10417, CG10428, CG10581, CG10602, CG10702, CG10914, CG11151, CG11638, CG11779, CG11885, CG12237, CG12769, CG12863, CG13029, CG13086, CG13428, CG13449, CG13484,
CG13605, CG13766, CG13806, CG1416, CG14229, CG14573, CG14636, CG14757, CG14770, CG15025, CG1544, CG15445, CG15517, CG15717, CG1677, CG1701, CG17065, CG17186, CG17266, CG17272, CG17486, CG17490, CG17528, CG17666, CG17683,
CG1801, CG18011, CG1812, CG2059, CG30015, CG3009, CG3021, CG30403, CG30427, CG30428, CG3107, CG31220, CG31626, CG31789, CG31855, CG31998, CG32262, CG32365, CG32448, CG32486, CG32713, CG32795, CG32814, CG33169, CG33170,
CG34045, CG3420, CG34277, CG34434, CG3558, CG3638, CG3760, CG3808, CG40191, CG40228, CG4036, CG4098, CG41128, CG42694, CG42788, CG4286, CG4294, CG43267, CG43886, CG44005, CG4476, CG45428, CG46312, CG4678, CG5608,
CG5639, CG5646, CG5676, CG5906, CG5966, CG6073, CG6195, CG6296, CG6310, CG6843, CG6847, CG6966, CG6983, CG7384, CG7879, CG8034, CG8249, CG8420, CG8915, CG9008, CG9205, CG9380, CG9577, CG9674, Chi,
cib, Clamp, Cmtr1, Cortactin, COX7AL2, Cp36, Cpr, cpx, CR11023, CR12798, CR15821, CR32745, CR33487, CR40182, CR40450, CR43142, CR43276, CR4575, Crk, ctp, CYLD, Cyp6a22, Cyt-c-p, dlp, dnt,
Dpm3, Dsk, east, eEF5, eIF2D, eIF3j, eIF4E1, eIF5, exd, ey, FBgn0035707, FBgn0039959, FBgn0259979, FBgn0260388, FBgn0261014, FBgn0264816, Fhos, fuss, Gdap2, Ggt-1, GrlHz, Gs1, GstD3, GstD4, GstT3,
Gug, gus, HIP-R, His-Psi:CR31614, His-Psi:CR33805, His1:CG33804, His1:CG33807, His2A:CG33865, His4:CG33907, HmgZ, hpRNA:CR18854, Hr39, hry, Hsp60A, Hsp70Ba, HtrA2, IntS3, inv, Ir11a, jim, jing, kdn, Kots, l(2)gl, lilli,
Lime, Liprin-gamma, lncRNA:CR33963, lncRNA:CR41257, lncRNA:CR42646, lncRNA:CR43256, lncRNA:CR43650, lncRNA:CR43905, lncRNA:CR44024, lncRNA:CR44172, lncRNA:CR44330, lncRNA:CR44526, lncRNA:CR44527, lncRNA:CR44652, lncRNA:CR44809, lncRNA:CR44889, lncRNA:CR45010, lncRNA:CR45157, lncRNA:CR45389, lncRNA:CR45422, lncRNA:CR45580, lncRNA:CR45597, lncRNA:CR45668, lncRNA:CR46075, lncRNA:CR46113,
lncRNA:CR46122, lncRNA:CR46123, loco, lolal, LRP1, LysB, Maf1, MAN1, Map205, Mapmodulin, Mct1, Mesh1, meso18E, MFS10, MFS17, mino, mir-2493, mir-9377, mir-9382, Mnr, Mocs1, mri, mRpL11, mRpL13, Msp300,
mtgo, mthl1, myo, nanos, ND-13A, ND-39, ND-B18, Nepl8, Nipped-B, Nipsnap, nod, Nost, Nrt, nrv1, Nsf2, NTPase, nudC, numb, Or2a, Orc2, p38b, PAN3, Pc, Pcf11, pcx,
Pdcd4, pdgy, Pdp1, peb, Pex7, ph-p, Phf7, PIG-B, pigs, pk, pnut, ppk24, ppk29, Proc-R, Prx2, Psc, psh, Pu, puc, Rab26, RabGGTa, raskol, RecQ5, RFeSP, RhoGAP18B,
RhoGAP19D, rl, RNASEK, Root, Rpi, RpL23A, RpL5, Rpn2, RpS16, RpS4, Rtf1, santa-maria, Sarm, sdt, Sec61gamma, sei, Septin4, sgg, sgl, Shab, siz, sktl, Slmap, slpr, sncRNA:157,
sncRNA:430t, SNF4Agamma, snoRNA:Me18S-C1366, snoRNA:Me28S-C3227a, snoRNA:Me28S-C3227b, snoRNA:Me28S-G2173, snoRNA:Me28S-U1848, snoRNA:Psi28S-1175a, snRNA:U11, snRNA:U2:34ABc, snRNA:U5:34A, snRNP-U1-70K, SNRPG, sowah, Sox102F, Ssadh, Ssb-c31a, step, stum, Task7, Tim17a1, Tim23, Tis11, Tm1, Tmep,
trio, tRNA:Leu-TAA-2-1, tsh, Tsp42Ef, tsr, tun, TwdlG, TwdlV, Uhg5, Ulp1, unc, unc-5, vig, vlc, w, wake, Wdr37, Zmynd10, ZnT77C, zpg

Factor: rhi (rhino)
